microRNA set: E4f1
Species: Mus musculus
Database: miEAA, TransmiR Transcription factors precursor

microRNAs (3):
mmu-mir-6236, mmu-mir-6966, mmu-mir-7068
